nervous
Homo sapiens, Harmonizome dataset GeneRIF Biological Term Annotations

increased, skittish, behavior induced by stimulation such as handling, touching or noise (Mammalian Phenotype Ontology, MP_0008912)

Set type: biological term
Association: gene-biological term associations from literature-supported statements describing functions of genes
Measurement: association by literature curation

Genes (425):
ABAT, RAB23, AFP, SNCAIP, UNC5B, CDKN2A, PHF1, IL10, WWOX, SLC31A1, ANKRD11, DAO, FAAH, IL6, GPR17, CXCL13, HSPA4, ABCD1, RTN4RL2, GJD2, TIMP1, SPP1, DNER, BRCA2, TRPV1,
NFKB1, TNR, NR3C2, MMP9, KCTD20, NFIA, TP53, DNMT3A, FTL, MTOR, GLUD1, PLAU, GFRA1, LAMA2, PAQR9, NPBWR1, CCL2, TRPA1, CCR8, HTR2A, DNM3, SEMA3A, DNM1, TRPC5, IGSF11,
ELP1, TNFSF13B, MPO, SOX10, SCGB2A2, TEK, ACAP3, PPARD, SLC9A1, ATP7A, RNLS, HRK, HMGB1, RAF1, SRC, PRMT1, MIR29A, HTR7, MYH10, TFG, TBK1, TPH2, KCNJ11, YWHAQ, IL33,
NDN, EPO, SEMA4D, CDKN1B, PML, AQP1, AQP4, GRIA1, EGFR, ADCYAP1, APOA1, ALK, RAMP1, NEUROD1, MAGI1, CALCRL, MIR127, GCG, GFAP, LINGO1, ERBB4, EPHX2, CDKN1A, PLP1, PLAUR,
ITGAV, ITGAX, MTMR2, MTUS2, NF2, NRG3, ARSA, SPIB, MPZ, HSP90AA1, ANOS1, CDK5, IGF1, MMP24, SEMA3C, ERVW-1, TLX2, CHI3L1, PRKN, CDKN2B, DDC, MRGPRX2, B2M, GSK3B, CEP83,
PLAT, PTGS2, MS4A1, RNF11, CSPG4, TNFRSF1B, GABARAP, ALAD, EZH2, WNK1, DNAAF4, STMN3, UCHL1, NTRK1, GPC3, INS, DDX54, CCM2, NTN1, TTR, RGMA, NTNG1, CLP1, TLR3, HRH4,
TLR9, FMR1, EGR2, DYRK1A, CLDN5, AGRN, VIP, TNFSF13, NMNAT1, CALCA, EDN2, DNMT1, NPBWR2, WASHC5, IGH, IFNB1, NQO1, PRUNE2, IL1B, ITGB1, PTPRD, HCRT, DCC, HTR3B, EIF2B2,
PTK2B, BCL2A1, SCN5A, ADAM23, APP, MYC, GPR3, IL17A, CCR7, RET, KCNJ10, BRAF, FLNA, DDIT3, AGER, FERD3L, IDUA, GNRH2, ARX, BSG, LMTK2, CAMK2G, LDLR, RTN3, DLL1,
STAT3, YY1, IL15, CLDN11, MIR17, KIF21A, RASSF1, BACE1, ADM2, BCL2, H3-3A, PNOC, BCL6, CADPS, PRIMA1, LEP, LRRK2, MMP2, SLCO1A2, IL5, EIF2B4, POMC, RTN4R, EIF4E, NOS1,
INSM1, HLA-A, SMARCB1, CUBN, PROM1, TNF, SORT1, CHAT, MAGED1, OLIG1, PDGFA, PRPH, BMI1, IL16, OPALIN, SLC44A1, ACP2, SNTG1, INF2, CFLAR, IGF2R, GABBR2, NAMPT, RTN4RL1, GRIN1,
PENK, SPAST, NUPR1, PLA2G2A, MICA, FLT3, NRP1, OLIG2, ADRB3, MICB, FAM107A, NHLH1, NF1, CTNNB1, ATP5PF, SLC6A3, PAQR6, EIF2B5, COMT, MGMT, FCGR2B, S100B, GDF3, BDNF, TARDBP,
CYP2D6, GATA3, ICOS, SHH, ADRB1, SERPINI1, ATXN7, SNCA, NRDC, BIRC5, XRCC1, HYCC1, ZACN, P2RX7, CHD5, SIRT1, ECEL1, MED12, PTF1A, PRNP, DAB2, SIM2, FBLN1, GJB1, ADRA2C,
FTO, MYCN, LIF, QKI, DPP6, ESR1, ZEB2, KLK6, RRAS2, CDH5, CXCR4, PLAGL1, GHRL, FAS, HEPACAM, ABCB1, MKI67, PDGFRA, CGB3, FOXP2, DISC1, BMPR1A, APC, SALL4, LPAR5,
ACKR3, CYP46A1, CRH, ALDH18A1, PMCH, ENO2, TRO, CXCL5, GMNN, NRP2, CREB1, LMNA, CHRNA7, TSPY1, RTN4, KRIT1, SLC35D3, RANBP9, MAG, TCN2, CDH1, TLR2, MYD88, ADRB2, BCHE,
ESR2, CXCR3, TRA, SLC6A4, TCF7L2, STIM1, F2RL1, CNR2, KLRK1, EDN1, TPH1, GABARAPL1, FASLG, PITX3, JAK2, SOD1, DAG1, CCL5, GPR151, PDC, TPPP, CCR6, PIK3C3, TRAF3, LRP2,
MMP3, GNB3, NPY, PRDM1, SLC2A1, ITGA6, HAX1, TRPM2, AGXT2, IGF2, PHOX2B, NT5E, MAPT, SPARC, TNC, HSPA9, PAX6, CXCL12, SLC6A2, NGFR, IRF1, UCP2, TFAP2B, PARP1, ACAD9,
TAC1, AMN, DMD, SMN2, IFNG, SLC16A2, CNTNAP2, HSPB8, CHMP1A, RB1, MSI1, MIR155, LMO4, NR4A2, LRRC4, ITGB3, VEGFA, ICOSLG, CASP3, IHH, FOXP1, AGAP2, PMP22, ICAM1, GRIA2
